Trachea-smooth muscle cell
Homo sapiens, Harmonizome dataset Tabula Sapiens Gene-Cell Associations

smooth muscle cell from trachea associated with CL_0000192 (Tabula Sapiens)

Set type: cell type
Association: gene-cell type associations by differential expression of gene across cell types
Measurement: gene expression by RNA-seq

Genes (100):
- CCL21 (C-C motif chemokine ligand 21)
- CCL19 (C-C motif chemokine ligand 19)
- CCDC102B (coiled-coil domain containing 102B)
- PTGER1 (prostaglandin E receptor 1)
- EGFL6 (EGF like domain multiple 6)
- TNFSF11 (TNF superfamily member 11)
- CHN1 (chimerin 1)
- SSTR2 (somatostatin receptor 2)
- COLQ (collagen like tail subunit of asymmetric acetylcholinesterase)
- LZTS1 (leucine zipper tumor suppressor 1)
- REM1 (RRAD and GEM like GTPase 1)
- RGS16 (regulator of G protein signaling 16)
- BMP8A (bone morphogenetic protein 8a)
- GP1BA (glycoprotein Ib platelet subunit alpha)
- COX4I2 (cytochrome c oxidase subunit 4I2)
- SLC26A7 (solute carrier family 26 member 7)
- NOTCH3 (notch receptor 3)
- GJA4 (gap junction protein alpha 4)
- KCNJ8 (potassium inwardly rectifying channel subfamily J member 8)
- BATF3 (basic leucine zipper ATF-like transcription factor 3)
- ECEL1 (endothelin converting enzyme like 1)
- GREM1 (gremlin 1, DAN family BMP antagonist)
- COXFA4L2 (cytochrome c oxidase hypoxia associated subunit FA4L2)
- SLCO1C1 (solute carrier organic anion transporter family member 1C1)
- ADAMTS14 (ADAM metallopeptidase with thrombospondin type 1 motif 14)
- ITGA7 (integrin subunit alpha 7)
- STEAP4 (STEAP4 metalloreductase)
- CCL13 (C-C motif chemokine ligand 13)
- CFH (complement factor H)
- PDGFA (platelet derived growth factor subunit A)
- TDO2 (tryptophan 2,3-dioxygenase)
- THY1 (Thy-1 cell surface antigen)
- RGS5 (regulator of G protein signaling 5)
- TRPC6 (transient receptor potential cation channel subfamily C member 6)
- WFDC1 (WAP four-disulfide core domain 1)
- NPB (neuropeptide B)
- TINAGL1 (tubulointerstitial nephritis antigen like 1)
- C1QTNF1 (C1q and TNF related 1)
- PTGIR (prostaglandin I2 receptor)
- NR2F2 (nuclear receptor subfamily 2 group F member 2)
- APLNR (apelin receptor)
- CFHR1 (complement factor H related 1)
- ADRA1D (adrenoceptor alpha 1D)
- ANGPT2 (angiopoietin 2)
- CHSY3 (chondroitin sulfate synthase 3)
- ACTA2 (actin alpha 2, smooth muscle)
- TIMP1 (TIMP metallopeptidase inhibitor 1)
- PTP4A3 (protein tyrosine phosphatase 4A3)
- GPR176 (G protein-coupled receptor 176)
- IGFBP7 (insulin like growth factor binding protein 7)
- EGFLAM (EGF like, fibronectin type III and laminin G domains)
- GRIN2B (glutamate ionotropic receptor NMDA type subunit 2B)
- SYNPO2 (synaptopodin 2)
- LOXL2 (lysyl oxidase like 2)
- NGFR (nerve growth factor receptor)
- PCBP3 (poly(rC) binding protein 3)
- SERPINI1 (serpin family I member 1)
- ADRA2A (adrenoceptor alpha 2A)
- PTGER3 (prostaglandin E receptor 3)
- ACHE (acetylcholinesterase (Yt blood group))
- HAPLN3 (hyaluronan and proteoglycan link protein 3)
- PCOLCE (procollagen C-endopeptidase enhancer)
- MYLK (myosin light chain kinase)
- RDH5 (retinol dehydrogenase 5)
- COLEC11 (collectin subfamily member 11)
- MAP3K7CL (MAP3K7 C-terminal like)
- CRISPLD2 (cysteine rich secretory protein LCCL domain containing 2)
- PDGFRB (platelet derived growth factor receptor beta)
- FRZB (frizzled related protein)
- TMEM108 (transmembrane protein 108)
- RTN4RL2 (reticulon 4 receptor like 2)
- IFITM1 (interferon induced transmembrane protein 1)
- SEMA5B (semaphorin 5B)
- FAM162B (family with sequence similarity 162 member B)
- GRIP2 (glutamate receptor interacting protein 2)
- MROH8 (maestro heat like repeat family member 8)
- ARHGEF17 (Rho guanine nucleotide exchange factor 17)
- GEM (GTP binding protein overexpressed in skeletal muscle)
- CBLN1 (cerebellin 1 precursor)
- NFASC (neurofascin)
- ABCC9 (ATP binding cassette subfamily C member 9)
- SLC2A4 (solute carrier family 2 member 4)
- FGF7 (fibroblast growth factor 7)
- DPY19L2 (dpy-19 like 2)
- EPS8 (EGFR pathway substrate 8, signaling adaptor)
- CNTNAP1 (contactin associated protein 1)
- PHLDA1 (pleckstrin homology like domain family A member 1)
- ISYNA1 (inositol-3-phosphate synthase 1)
- SLCO3A1 (solute carrier organic anion transporter family member 3A1)
- TAGLN (transgelin)
- EMILIN1 (elastin microfibril interfacer 1)
- PDE5A (phosphodiesterase 5A)
- PDE1B (phosphodiesterase 1B)
- HTR1F (5-hydroxytryptamine receptor 1F)
- PGF (placental growth factor)
- COL27A1 (collagen type XXVII alpha 1 chain)
- COL18A1 (collagen type XVIII alpha 1 chain)
- GPR88 (G protein-coupled receptor 88)
- MRGPRF (MAS related GPR family member F)
- FBLIM1 (filamin binding LIM protein 1)
